# Hypoprebetalipoproteinemia, Acanthocytosis, Retinitis Pigmentosa, And Pallidal Degeneration

Organism: Homo sapiens
Source: DisGeNET, all sources
Class: Disease or Syndrome

Score 0.3 or more (1):
- PANK2 (pantothenate kinase 2)

Score below 0.1, mostly text-mined (6):
PTN, ANGPTL2, SMARCAL1, ANGPTL4, AKR1B10, ANKS4B

UMLS: C1846582
